Organism: Gallus gallus
Source: Gene Ontology annotations
Aspect: biological process
Evidence codes: IEA electronic annotation

Genes annotated directly (3):
- CTNNBL1 (catenin beta like 1): involved in, IEA
- AICDA (activation induced cytidine deaminase): involved in, IEA
- REV1 (REV1, DNA directed polymerase): involved in, IEA

Further genes annotated to more specific terms (18):
- HMCES (5-hydroxymethylcytosine binding, ES cell specific)
- HSPD1 (heat shock protein family D (Hsp60) member 1)
- KIAA1841 (KIAA1841)
- LIG4 (DNA ligase 4)
- MCM3AP (minichromosome maintenance complex component 3 associated protein)
- MSH2 (mutS homolog 2)
- MSH3 (mutS homolog 3)
- NBN (nibrin)
- NFKBIZ (NFKB inhibitor zeta)
- NHEJ1 (non-homologous end joining factor 1)
- PMS2 (PMS1 homolog 2, mismatch repair system component)
- POLQ (DNA polymerase theta)
- PRKDC (protein kinase, DNA-activated, catalytic polypeptide)
- RNF8 (ring finger protein 8)
- SAMHD1 (SAM and HD domain containing deoxynucleoside triphosphate triphosphohydrolase 1)
- SMC4 (structural maintenance of chromosomes 4)
- XRCC4 (X-ray repair cross complementing 4)
- YY2 (YY2 transcription factor)

GO term: somatic diversification of immunoglobulins
The somatic process that results in the generation of sequence diversity of immunoglobulins.
Identifier: GO:0016445
Synonyms: somatic diversification of antibodies
Parent terms: is a somatic diversification of immune receptors; part of immunoglobulin production
Child terms with annotated genes: gene conversion of immunoglobulin genes (1); somatic diversification of immunoglobulins involved in immune response (6); somatic hypermutation of immunoglobulin genes (7); somatic recombination of immunoglobulin gene segments (13)
